Gene list: mia
Species: Homo sapiens
Database: Harmonizome dataset GeneRIF Biological Term Annotations
Description: melanoma inhibitory activity.  (NCBI Entrez Gene Database, 8190)
Set type: biological term
Association: gene-biological term associations from literature-supported statements describing functions of genes
Measurement: association by literature curation

Genes (33):
- ACAN (aggrecan)
- ALDH1A1 (aldehyde dehydrogenase 1 family member A1)
- BCL2 (BCL2 apoptosis regulator)
- BIRC5 (baculoviral IAP repeat containing 5)
- CEACAM1 (CEA cell adhesion molecule 1)
- CHCHD4 (coiled-coil-helix-coiled-coil-helix domain containing 4)
- DISC1 (DISC1 scaffold protein)
- GDF15 (growth differentiation factor 15)
- HMGB1 (high mobility group box 1)
- HPSE (heparanase)
- ICAM1 (intercellular adhesion molecule 1)
- ITGA5 (integrin subunit alpha 5)
- ITGB1 (integrin subunit beta 1)
- LDHA (lactate dehydrogenase A)
- LDHB (lactate dehydrogenase B)
- LDHC (lactate dehydrogenase C)
- MAGEA3 (MAGE family member A3)
- MIA (MIA SH3 domain containing)
- MIR21 (microRNA 21)
- MIR31 (microRNA 31)
- MLANA (melan-A)
- MUC4 (mucin 4, cell surface associated)
- NFKB1 (nuclear factor kappa B subunit 1)
- PMEL (premelanosome protein)
- PYCARD (PYD and CARD domain containing)
- S100B (S100 calcium binding protein B)
- SOX10 (SRY-box transcription factor 10)
- SOX9 (SRY-box transcription factor 9)
- SPP1 (secreted phosphoprotein 1)
- TIMP1 (TIMP metallopeptidase inhibitor 1)
- TYR (tyrosinase)
- XIAP (X-linked inhibitor of apoptosis)
- YBX1 (Y-box binding protein 1)
